# de novo centriole assembly

Organism: Gallus gallus
Source: Gene Ontology annotations
Aspect: biological process
Evidence codes: IEA electronic annotation

Centriole assembly in which a centriole arises de novo, rather than by replication from an existing centriole. This process may occur via different mechanisms. Examples include the deuterosome pathway in multicilated epithelial animal cells and formation of centrioles during parthenogenesis in some insects.

Genes annotated directly (1):
- CDC20B (cell division cycle 20B): involved in, IEA

Further genes annotated to more specific terms (4):
CEP152 CEP63 PLK4 DEUP1

Identifier: GO:0097742
Parent terms: is a centriole assembly
Child terms with annotated genes: de novo centriole assembly involved in multi-ciliated epithelial cell differentiation (4)
